# head morphogenesis

Organism: Danio rerio
Source: ZFIN single-gene phenotypes, by affected structure or process
Aspect: biological process

The process in which the anatomical structures of the head are generated and organized. The head is the anterior-most division of the body.

Genes whose perturbation gives this phenotype (4):
- fkrp (fukutin related protein): (disrupted) AB + MO3-fkrp ZDB-PUB-091215-30; (disrupted) AB + MO2-fkrp ZDB-PUB-091215-30
- gsc (goosecoid): (disrupted) WT + MO1-gsc ZDB-PUB-051221-5
- tcf7l1a (transcription factor 7 like 1a): (disrupted) WT + MO1-tcf7l1a ZDB-PUB-090422-15
- dkk1b (dickkopf WNT signaling pathway inhibitor 1b): (disrupted) WT + MO1-dkk1b ZDB-PUB-051221-5

Further genes annotated to more specific terms (1):
- disp1 (dispatched RND transporter family member 1)

Identifier: GO:0060323
Parent terms: is a anatomical structure morphogenesis; part of body morphogenesis; part of head development
Child terms with annotated genes: face morphogenesis (1)
